# Abnormal brain FDG positron emission tomography

Organism: Homo sapiens
Source: Human Phenotype Ontology gene annotations

An anomaly detectable in [18F]-fluorodeoxyglucose (FDG) positron emission tomography (PET) brain scans. Glucose uptake measured with FDG-PET is a marker of neuronal metabolic activity.

Genes with this phenotype in their diseases (21):
- NF2 (NF2, moesin-ezrin-radixin like (MERLIN) tumor suppressor): Meningioma (ORPHA:2495, frequent)
- CHMP2B (charged multivesicular body protein 2B): Behavioral variant of frontotemporal dementia (ORPHA:275864, frequent); Progressive non-fluent aphasia (ORPHA:100070, frequent)
- PSEN1 (presenilin 1): Behavioral variant of frontotemporal dementia (ORPHA:275864, frequent); Progressive non-fluent aphasia (ORPHA:100070, frequent)
- TMEM106B (transmembrane protein 106B): Behavioral variant of frontotemporal dementia (ORPHA:275864, frequent); Progressive non-fluent aphasia (ORPHA:100070, frequent)
- GRN (granulin precursor): Behavioral variant of frontotemporal dementia (ORPHA:275864, frequent); Progressive non-fluent aphasia (ORPHA:100070, frequent)
- PDGFB (platelet derived growth factor subunit B): Meningioma (ORPHA:2495, frequent)
- AKT1 (AKT serine/threonine kinase 1): Meningioma (ORPHA:2495, frequent)
- MAPT (microtubule associated protein tau): Behavioral variant of frontotemporal dementia (ORPHA:275864, frequent); Progressive non-fluent aphasia (ORPHA:100070, frequent)
- SUFU (SUFU negative regulator of hedgehog signaling): Meningioma (ORPHA:2495, frequent)
- TERT (telomerase reverse transcriptase): Meningioma (ORPHA:2495, frequent)
- TRANK1 (tetratricopeptide repeat and ankyrin repeat containing 1): Kleine-Levin syndrome (ORPHA:33543, frequent)
- PIK3CA (phosphatidylinositol-4,5-bisphosphate 3-kinase catalytic subunit alpha): Meningioma (ORPHA:2495, frequent)
- SMARCB1 (SWI/SNF related BAF chromatin remodeling complex subunit B1): Meningioma (ORPHA:2495, frequent)
- TREM2 (triggering receptor expressed on myeloid cells 2): Behavioral variant of frontotemporal dementia (ORPHA:275864, frequent); Progressive non-fluent aphasia (ORPHA:100070, frequent)
- TRAF7 (TNF receptor associated factor 7): Meningioma (ORPHA:2495, frequent)
- VCP (valosin containing protein): Behavioral variant of frontotemporal dementia (ORPHA:275864, frequent); Progressive non-fluent aphasia (ORPHA:100070, frequent)
- SMARCE1 (SWI/SNF related BAF chromatin remodeling complex subunit E1): Meningioma (ORPHA:2495, frequent)
- SQSTM1 (sequestosome 1): Behavioral variant of frontotemporal dementia (ORPHA:275864, frequent)
- BAP1 (BRCA1 associated deubiquitinase 1): Meningioma (ORPHA:2495, frequent)
- COQ2 (coenzyme Q2, polyprenyltransferase): Multiple system atrophy, cerebellar type (ORPHA:227510, frequent); Multiple system atrophy, parkinsonian type (ORPHA:98933, frequent)
- SMO (smoothened, frizzled class receptor): Meningioma (ORPHA:2495, frequent)

Further genes annotated to more specific terms (3):
- APOE (apolipoprotein E)
- PRNP (prion protein (Kanno blood group))
- PSEN2 (presenilin 2)

Identifier: HP:0012658
Synonyms: Abnormal brain FDG PET scan
Parent terms: is a Abnormal brain positron emission tomography
Child terms with annotated genes: Thalamic hypometabolism in FDG PET (1); Parietal hypometabolism in FDG PET (2)
